# KANSL3

Organism: Homo sapiens
Source: miEAA, miRTarBase mature

microRNAs (25):
hsa-miR-1260a, hsa-miR-1260b, hsa-miR-141-5p, hsa-miR-150-5p, hsa-miR-16-5p, hsa-miR-188-3p, hsa-miR-196a-3p, hsa-miR-21-5p, hsa-miR-221-5p, hsa-miR-26b-5p, hsa-miR-3128, hsa-miR-3156-3p, hsa-miR-3200-5p, hsa-miR-4301, hsa-miR-4539, hsa-miR-4705, hsa-miR-4754, hsa-miR-484, hsa-miR-590-5p, hsa-miR-6500-3p, hsa-miR-7106-3p, hsa-miR-8073, hsa-miR-877-3p, hsa-miR-92a-3p, hsa-miR-93-3p
